Organism: Bos taurus
Source: Gene Ontology annotations
Aspect: biological process
Evidence codes: IEA electronic annotation

Genes annotated directly (1):
- SOCS1 (suppressor of cytokine signaling 1): involved in, IEA

GO term: negative regulation of CD8-positive, alpha-beta T cell differentiation
Any process that stops, prevents, or reduces the rate of CD8-positive, alpha-beta T cell differentiation.
Identifier: GO:0043377
Synonyms: down regulation of CD8-positive, alpha-beta T cell differentiation; down-regulation of CD8-positive, alpha-beta T cell differentiation; downregulation of CD8-positive, alpha-beta T cell differentiation; negative regulation of CD8-positive T lymphocyte differentiation; negative regulation of CD8-positive T-cell differentiation; negative regulation of CD8-positive T-lymphocyte differentiation
Parent terms: is a regulation of CD8-positive, alpha-beta T cell differentiation; is a negative regulation of alpha-beta T cell differentiation; is a negative regulation of CD8-positive, alpha-beta T cell activation
Regulates: negatively regulates CD8-positive, alpha-beta T cell differentiation
